# iron-sulfur cluster assembly

Organism: Homo sapiens
Source: Harmonizome dataset GO Biological Process Annotations
Set type: biological process
Association: gene-biological process associations from curated gene annotations
Measurement: association by literature curation

The incorporation of iron and exogenous sulfur into a metallo-sulfur cluster. (Gene Ontology, GO_0016226)

Genes (18):
CIAO1 CIAO2A CIAO2B CIAO3 CIAPIN1 FXN HSCB IBA57 ISCA1 ISCA2 ISCU MMS19 NDOR1 NFS1 NFU1 NUBP1 NUBP2 SDHAF1

Link: http://amigo.geneontology.org/amigo/term/GO:0016226
